Organism: Xenopus tropicalis
Source: Gene Ontology annotations
Aspect: molecular function
Evidence codes: IBA biological aspect of ancestor; IEA electronic annotation

Genes annotated directly (4):
- lxn (latexin): enables, IEA
- reck (reversion-inducing-cysteine-rich protein with kazal motifs): enables, IEA
- spock2 (SPARC (osteonectin), cwcv and kazal like domains proteoglycan 2): enables, IBA
- spock3 (SPARC (osteonectin), cwcv and kazal like domains proteoglycan 3): enables, IBA

Genes annotated directly: enables, IEA; IBA (5):
rarres1, timp1, timp2, timp3, timp4

GO term: metalloendopeptidase inhibitor activity
Binds to and stops, prevents or reduces the activity of metalloendopeptidases, enzymes that catalyze the hydrolysis of nonterminal peptide bonds in a polypeptide chain and contain a chelated metal ion at their active sites which is essential to their catalytic activity.
Identifier: GO:0008191
Parent terms: is a endopeptidase inhibitor activity
